Organism: Rattus norvegicus
Source: Gene Ontology annotations
Aspect: biological process
Evidence codes: IEA electronic annotation; IEP expression pattern; ISO sequence orthology

Genes annotated directly (6):
- Acvr1b (activin A receptor type 1B): involved in, IEP PMID:11897700
- Adcyap1r1 (ADCYAP receptor type I): involved in, IEP PMID:17065411
- Dach1 (dachshund family transcription factor 1): acts upstream of or within, ISO
- Dach2 (dachshund family transcription factor 2): acts upstream of or within, ISO
- Lhfpl2 (LHFPL tetraspan subfamily member 2): involved in, IEA; ISO
- Nkx2-1 (NK2 homeobox 1): involved in, IEP PMID:11161473

Further genes annotated to more specific terms (159):
Nppc, Bax, Ptx3, Nos3, Notch1, Capn5, Sohlh1, Lsm14b, Mmp1, Hspa5, Dll4, Myh9, Ctnna1, Stat5b, Gdf9, Phb1, Ubb, Atm, Hsd3b1, Cenpi, Tnfaip6, Dmc1, Arrb1, Pcyt1b, Fzd4,
Inhba, Cbr1l2, Mmp2, Nup107, Afp, Inha, Cdh6, Serpine1, Amh, A2m, Bcl2, Angpt1, Foxl2, Kdr, Fst, Grk2, Mmp13, Lhx9, Dmrta1, Fancf, Esr2, Sprr2d, Kitlg, Fmr1, Bmp4,
Wnt4, Foxo3, Adrm1, Lepr, Lep, Plekha1, Slit2, Gpr149, Eif2b2, Vegfa, Pdgfra, Foxc1, Col9a3, Fas, Myc, Chat, Ereg, Tp63, Ube3a, Nr2f2, Ddit3, Ccne1, Smad4, Adcyap1, Taf4,
Arrb2, Eif2b4, Agt, Bmpr1b, Cebpb, Nr5a1, Slit3, Npr2, Pla2g4a, Tiparp, Acsbg1, Acvr1c, Gas2, Mmp19, Amhr2, Esr1, Ccdc182, Robo2, Fancb, Abcb1b, Msh4, Abcg2, Lhcgr, Edn2, Lfng,
Lhb, Sohlh2, Ncoa6, Notch4, Ahr, Nobox, Hnrnpk, Fancg, Qsox2, Cyp19a1, Ccnd2, Kit, Fance, Zfp42, Nefh, Sod1, Fshb, Tox2, Nrip1, Nr5a2, Bcl2l1, Brca2, Vgf, Spo11, Zfx,
Casp3, Pitx2, Icam1, Abcb1a, Sfrp1, Casp12, Hyal3, Fgf7, Csmd1, Arid5b, Cbr1l1, Inhbb, Schip1, Sirt1, Pde4d, Idh1, Zfp830, Fanca, Pgr, Mmp14, Stat5a, Ermp1, Cbr1, Casp2, Akap8,
Immp2l, Fshr, Eif2b5, Bmp15, Bcas2, Sgpl1, Lhx8, Ptprn, Adamts1

GO term: development of primary female sexual characteristics
The process whose specific outcome is the progression of the primary female sexual characteristics over time, from their formation to the mature structure. The primary female sexual characteristics are the ovaries, and they develop in response to sex hormone secretion.
Identifier: GO:0046545
Parent terms: is a development of primary sexual characteristics; part of female sex differentiation
Child terms with annotated genes: female gonad development (159)
